Gene list: retinal pigment epithelium
Species: Homo sapiens
Database: Harmonizome dataset TISSUES Text-mining Tissue Protein Expression Evidence Scores
Description: The pigment cell layer that nourishes the retinal cells, located just outside the retina and attached to the choroid. (BRENDA Tissue and Enzyme Source Ontology, BTO_0001177)
Set type: tissue
Association: protein-tissue associations from automated text-mining of biomedical literature
Measurement: association by text-mining

Genes (728):
RPE65, ABCA4, RLBP1, RHO, BEST1, RBP3, RDH5, RGR, LRAT, VEGFA, MERTK, TYR, MITF, CHM, CFH, CRB1, FGF2, SLC16A8, TJP1, MYO7A, MFRP, SAG, TYRP1, TGFB2, FN1,
TIMP3, CTSD, RRH, OCLN, PRPH2, TGFB1, VSX2, NRL, CRX, EFEMP1, SMARCA2, ELOVL4, RDH8, HTRA1, CFAP418, TULP1, OTX2, CASP3, RBP1, OPTC, SLC16A3, CCL2, IL1B, PAX6, RPGR,
PRCD, NR2E3, ICAM1, AKR1B1, RPGRIP1, GLB1, BEST2, MMP2, GFAP, PDE6B, TNF, RAB27A, DNAJB12, ANXA5, IMPG2, SOD2, HMOX1, CES1, AIPL1, AKT1, CYP4V2, RDH10, HIF1A, LINC00575, SBSPON,
KCNV2, GLB1L3, RDH12, KRT18, SERPINF1, CCN2, GLB1L2, DNAH8, GUCY2D, GPR143, FGF1, GRAMD2B, MLPH, CLDN1, CLDN7, ALB, RCVRN, RAI14, FLT1, FASLG, HMCN1, SEBOX, CX3CR1, MREG, STRA6,
ROM1, TTR, CDH2, IGF1, BEST4, GLB1L, CFB, MMP9, LCA5, NDUFA12, CAT, CRYAB, OCA2, CXCL8, ERF, GLUL, GNAT1, FTH1, CLDN19, IMPG1, KCNJ10, FGF5, TIMP1, TSHZ2, FTL,
ZNF644, C1QTNF9B, KIZ, GAS6, SCARB1, C1QTNF5, THBS1, ARR3, RALA, IKBKG, MTOR, RBP4, PDGFC, OPN4, ARSB, GRK1, IL6, VEGFB, OPN1SW, POC1B, SDR9C7, BAX, PCNA, AIFM1, OPN1LW,
PPP1R12A, BSG, GUCA1A, CFHR1, GCLC, CD46, DNTT, FBLN5, MYOC, FGFR1, ACP3, KRT8, NES, CD68, RAP2A, CLDN3, PLAT, DDIT3, JUN, AXL, MYO5A, MFGE8, CFHR3, SLC16A7, BCL2L1,
KEAP1, HEPH, CRYBA1, BDNF, CNTF, TFRC, C3, LRMDA, SCARB2, CLDN20, NRBF2, LHFPL5, TXN, GLOD4, F13B, NFE2L2, SEMA4A, ZBED4, TSPO, CNGB3, CPNE8, PDE6A, DES, NDP, TLR3,
SLC5A6, KCNJ13, HSP90AA1, SHQ1, GJA1, EZR, MSRB2, MYRIP, HSPA4, VCL, HJV, LRRN4, ELANE, TFE3, MET, USH2A, OAT, SLC19A1, HFE, PDGFB, CRYAA, CTSS, CD36, KDR, SLC5A8,
SMAD2, GUSB, NHERF1, DECR1, GPR75, RPE, APC, HADHA, ZC3H11A, PSIP1, DCT, VEGFC, SLC7A11, CEP290, SEC13, AQP12A, RAB28, CASP9, PSMD1, SH3BP4, VASH1, ERP29, GNAT2, ADAMTSL4, SLC1A6,
MRC1, VPS39, ENO2, RABL2B, RABL2A, PDE6C, CASP4, PGF, PDE6H, EMP2, CASP14, FYCO1, KCNQ5, COL18A1, CD59, CNGA3, GDNF, CFI, CD44, FOLR1, FOS, NEUROD1, PLA2G12B, SERPINE1, INS,
VAX1, CST3, RP1L1, CLEC18A, APOE, ABCB5, SLC2A1, TNFSF18, ORAI1, PITPNM3, RIPK1, MT1A, CP, ALPG, SOX2, ALPL, SLC39A2, ALPP, TEAD1, RET, FGF9, RBM39, TF, MT2A, SRC,
IGHA2, MSRA, OPTN, GPX4, CDH1, CD81, FAM161A, KCNH6, KIF16B, GPX1, ACER2, CD4, ANK1, CNRIP1, HCAR2, CCR2, JAM3, PTGS2, SKIC2, CARD17P, GPX5, CXCL12, RHD, VIP, PLAU,
ADM, TP53, AQP11, DXO, MLXIPL, CD55, GABBR2, NOTCH1, TFEC, SPARC, CSPG5, ITGA1, EYS, STAT1, MME, MMP1, RAC3, CLIC6, KCNQ4, SERPINB1, SYP, RAC1, UPK3B, EFS, BCO1,
SQSTM1, SIRT1, VWF, TFR2, ATG5, CALB1, ACAD9, HPS1, ADAM9, TYRO3, OTX1, NGF, APOB, BBS5, HLA-B, CDHR1, NRP1, AQP4, DNAJC28, EDA, RAX, TIMP2, RIMS1, LHX2, BEND3,
TERT, BCO2, ELN, CD58, TMEFF2, ATF4, HAMP, G3BP1, SPATA4, ARL6, EIF2AK3, NRTN, TFPI2, TAP1, PARP1, AQP6, MSN, PADI2, ABL2, RPL30, OPN1MW2, CRYGS, PIK3R4, BBS1, CTSB,
CERK, SUCNR1, IQCB1, NT5E, ANLN, MTNR1A, CRYBB2, MSI1, MMP3, OPN1MW, GCLM, SLC24A5, BMP4, PDE6G, ACTG1, CERKL, CLCN4, MAPK8, LYPLAL1, UBE2E2, HERC1, PLIN2, ADCY2, LGALS3, TOPORS,
PDGFRA, RGPD1, ATF6, IL17RC, SHROOM2, PI3, MLANA, OSBP2, SLC5A12, NUDT6, IGFBP2, SMAD5-AS1, GSTA4, STIM1, PROS1, BACE2, RANBP2, CTNND1, CA2, IGFBP5, TJP3, ELOVL1, CLEC2B, RNASEH2A, C3AR1,
PPP3R2, NGB, ESCO1, CAV1, SMAD3, KIFC3, CFTR, SUCLA2, TLR4, ELF1, CASP8, ASL, NLRP3, TFEB, ARSA, ACTB, COL11A1, IGFBP3, HBA1, PDC, C5AR1, SPATA7, VIT, PCDH15, TH,
ATG14, AMPD3, PRPF8, PIK3R1, CLRN1, ADAMTS18, RAB32, TSPAN10, RDX, SST, MMP14, HBA2, RTN2, PI15, SIX3, SIX6, GYPC, HPX, ABHD6, TFPT, RHOD, IGF2-AS, GNB3, TXN2, TPST2,
PIGB, PTGDS, NEUROG1, CRYZ, COL1A1, SLC16A4, HGF, PRPF31, MYO3A, SLC12A1, ABCA1, ATXN7, PSMB10, MIPEP, NF2, IDUA, VAV3, LRP6, SOX10, ADRA1D, CTBP2, PDGFRB, ARL3, IGF1R, CHKB,
BCL2, IRF1, TRPM3, BDH2, MXD1, FTMT, RPS6KB1, RARS1, IGFBP6, UBE2E3, HMOX2, KCNE4, BDKRB2, GUCA2A, PMM1, ZEB1, C1R, HSPA6, LAMA3, TGFBI, CLU, SNTB1, HDGF, ANG, PLG,
EYA3, IFNB1, TPST1, GSTA1, NPPA, ITGAV, ATF3, CNTLN, PLA2G12A, HERC2, LAMB2, STAT3, PFKFB4, WFDC1, HYAL3, BDKRB1, ELF5, EHF, ABCC4, ELF3, TNFSF4, SEMG1, ALOX15B, FBXL15, HAT1,
SLC1A1, SLC1A5, PLA2G6, CIITA, CDON, TNFRSF6B, TNFRSF18, FGFR3, TFPI, ACP2, FGFR2, ARSI, PDE5A, RARA, ABCC3, EPHA6, TNFRSF10D, MIRLET7E, SLC15A3, MIRLET7D, NFIC, NFIX, ERVW-1, SLC30A5, TRPC1,
SUMF1, SLC15A4, MIR26B, ABCG2, RARB, BAMBI, STAT4, MIR15B, SLC1A7, STIM2, NFIB, CARM1, NFIA, MIRLET7B, LEFTY2, FABP5, CLDN4, UBC, CYP11B1, RPS27A, GATA1, PRKCG, INPP5B, NDUFC2, BTC,
VEGFD, CDC14A, ATG7, CYP21A2, HADH, CPT1C, PMP22, OPA3, UBB, LYN, TNNT1, RSAD2, TMEM11, APOBEC3A, BPI, MT4, SMAD7, MYCBP, ITGA5, CTNNB1, TMSB10, BBC3, ROBO1, VSIG4, PDCD1LG2,
PXN, CRHR2, RPL11, PARD3, SRPK1, IGFBP7, SLC3A1, COL4A1, ETNK1, ELAVL1, WRN, GSK3B, ACTA1, IL13RA1, NR1I2, GNAZ, COL1A2, MTTP, OAF, PPP6C, CKMT2, IL1A, SRRM1, SERPINA10, DCX,
SLC5A3, PPP5C, PPP3CC, PPP2CB, CXCL6, CCND1, ANXA11, HBEGF, GPC4, TGFB3, RNGTT, APOBEC3B, POU2F3, CXCL1, PPEF1, MYL9, PPP1CB, RB1, IGKV3-20, KNG1, ADCYAP1, PPP3CB, SIVA1, NTN4, DNA2,
UNC5A, TNC, PNPLA2, ADH5, PPP1CC, FAAH, GABPB1, RPS3, XBP1, SLC12A2, CD48, PPP3CA, CSF2, ATIC, SMPD2, ESAM, CYP11B2, BSN, RIPK3, PPP4C, SCD, SLC19A2, ZMYND10, LTB4R, UCN,
CASP5, KCNMA1, PPP1CA
